Organism: Homo sapiens
Source: Enrichr library Cancer Cell Line Encyclopedia
Set type: genes highly expressed in a cancer cell line relative to other lines
Resource: https://portals.broadinstitute.org/ccle/home

Genes (125):
S100B, PMEL, LOC344595, LOC386597, STGC3, ST8SIA1, ZNF697, MERTK, MAD1L1, ROBO2, PNLIPRP2, MFSD12, SNCA, ZNF280A, TRIM62, MLANA, TBC1D7, SLC6A12, ITGA9, ITGA7, MITF, HR, LAMA1, OCA2, PRKG2,
KRTAP7-1, H1-9P, ETV3, TIMM50, GPR85, ZNF114, KCNH1, GPAT4, CYGB, MFAP3L, LOC100505592, SYCE1, GML, ST6GALNAC3, TRIM63, MAGEB2, CHL1, BIN3, PLP1, GYG2, ATP6V0D2, SLC39A6, ZNF208, IHO1, FMN1,
PALM2AKAP2, LOC100506190, APOD, TTYH3, TBC1D16, CNIH3, GPR143, C10orf90, UQCC5, SPESP1, ZFYVE16, WIPF3, ANKRD7, LOC645591, MAGEA1, NR4A3, BAIAP2L2, IGSF11, SCML4, CDH19, SOX10, ITIH5, CAPN3, SLC16A6, PASD1,
GPM6B, MAGEB6, LHX8, XYLB, TEX41, SLCO5A1, CTAG2, ENTHD1, CHL1-AS2, RXRG, PAEP, MMP8, LOC100129960, EN2, MCF2, HTN1, GPR161, SLC45A2, PDK4, PI15, ZNF677, ASB4, KRT27, ATP6V1C1, TTYH2,
PARD6G, MRO, SLC27A3, PDZRN3, ADCY1, DLL3, TYR, GABRA5, ANO4, IQCE, SLC7A4, LINC00473, CDK2, LRGUK, EGR3, CYTH3, ABCB5, LOC401317, PDE3A, NXT2, XK, APOLD1, LINC00518, PDE4C, TYRP1

Gene list: G361 SKIN
